HSPH1
Homo sapiens, miEAA, NPInter mature

microRNAs (58):
hsa-miR-3174, hsa-miR-93-3p, hsa-miR-603, hsa-miR-106b-3p, hsa-miR-568, hsa-miR-99b-3p, hsa-miR-548n, hsa-miR-548t-5p, hsa-miR-4255, hsa-miR-628-3p, hsa-miR-425-3p, hsa-miR-1295a, hsa-miR-1252-5p, hsa-miR-935, hsa-miR-141-3p, hsa-miR-421, hsa-miR-561-3p, hsa-miR-320c, hsa-miR-921, hsa-miR-1183, hsa-miR-20a-3p, hsa-miR-21-3p, hsa-miR-520h, hsa-miR-526b-3p, hsa-miR-192-3p,
hsa-miR-15a-3p, hsa-miR-154-3p, hsa-miR-369-3p, hsa-miR-4429, hsa-miR-320d, hsa-miR-130a-3p, hsa-miR-524-3p, hsa-miR-20b-3p, hsa-miR-2115-3p, hsa-miR-17-3p, hsa-miR-3136-5p, hsa-miR-23b-3p, hsa-miR-127-3p, hsa-miR-513b-5p, hsa-miR-23a-3p, hsa-miR-767-3p, hsa-miR-23c, hsa-miR-3163, hsa-miR-9-3p, hsa-miR-124-3p, hsa-miR-520g-3p, hsa-miR-99a-3p, hsa-miR-548s, hsa-miR-1236-3p, hsa-miR-193b-3p,
hsa-miR-4306, hsa-miR-519d-3p, hsa-miR-320b, hsa-miR-338-3p, hsa-miR-106a-3p, hsa-miR-539-5p, hsa-miR-185-3p, hsa-miR-320a-3p
